Compounds and their targets, Probes & Drugs
Organism: Homo sapiens

PD194706: BLAR1 (inhibitor; covalent)
PD119821: BLATEM-1 (biochemical pActivity 5.06); AMPC (biochemical pActivity 5.58)
PD194013: BLATEM-63 (inhibitor; covalent); BLA-TEM-94 (inhibitor; covalent); BLATEM-116 (inhibitor; covalent)
PD193458: BLAUOE-1 (inhibitor; covalent); OXA-48 (inhibitor; covalent)
PD217319: BLAVIM-2 (biochemical pActivity 4.95)
o-Benzoylbenzoic acid: BLAVIM-2 (biochemical pActivity 5.1); AKR1C3 (biochemical pActivity 4.16)
ML302: BLAVIM-2 (biochemical pActivity 6.3); BLM (cellular pActivity 6.52)
PD193214: BLAZ (biochemical pActivity 4.86); AMPC (biochemical pActivity 6.24); DAC (inhibitor; covalent)
PD005019: BLAZ (inhibitor)
PD006092: BLAZ (inhibitor)
PD006947: BLAZ (inhibitor)
PD007796: BLAZ (inhibitor)
Hydrolyzed Cephalothin: BLAZ (inhibitor)
SUCROSE: BLAZ (inhibitor)
Acylated Ceftazidime: BLAZ (inhibitor)
PD008535: BLAZ (inhibitor); AMPC (inhibitor; covalent)
N-2-Thiophen-2-Yl-Acetamide Boronic Acid: BLAZ (inhibitor; biochemical pActivity 5.19); AMPC (inhibitor; covalent; biochemical pActivity 6.49)
PD194771: BLAZ (inhibitor; covalent)
CYCLOHEXANOL: BLAZ (modulator)
PD136652: BLK (biochemical pActivity 5.52); EGFR (covalent; biochemical pActivity 5.29); FLT3 (biochemical pActivity 6.93)
PD136657: BLK (biochemical pActivity 6.09); EGFR (covalent; biochemical pActivity 6.4); FLT3 (biochemical pActivity 6.78)
PD136923: BLK (biochemical pActivity 7.05); EGFR (covalent; biochemical pActivity 7.22); FLT3 (biochemical pActivity 7.32)
PD136662: BLK (biochemical pActivity 7.08); EGFR (covalent; biochemical pActivity 7.83); FLT3 (biochemical pActivity 5.91)
PACAP 6-38: BLM (biochemical pActivity 4.4); ADCYAP1R1 (cellular pActivity 7.6)
fosfestrol: BLM (biochemical pActivity 4.4); ESR1 (agonist; drug target); ESR2 (agonist; drug target)
PD241831: BLM (biochemical pActivity 4.4); RORC (biochemical pActivity 4.55)
pristanic acid: BLM (biochemical pActivity 4.55)
GW 4869: BLM (biochemical pActivity 4.55); SMPD2 (biochemical pActivity 6.0); FFP (biochemical pActivity 4.3)
PD232648: BLM (biochemical pActivity 4.65); MAPT (biochemical pActivity 4.88)
THIOCITRULLINE: BLM (biochemical pActivity 4.9); MAPT (biochemical pActivity 5.25); ALDH1A1 (biochemical pActivity 5.6)
PD233085: BLM (biochemical pActivity 4.97); POLB (biochemical pActivity 5.35); TDP1 (biochemical pActivity 5.45)
Ro-23-9358: BLM (biochemical pActivity 5.1); PLA2G2A (biochemical pActivity 6.64)
METYROSINE: BLM (biochemical pActivity 5.25); IMPA1 (biochemical pActivity 5.4); TH (binding agent, inhibitor; drug target)
BLM-IN-1: BLM (biochemical pActivity 5.31; cellular pActivity 5.82)
SIGUAZODAN: BLM (biochemical pActivity 5.4); LMNA (biochemical pActivity 5.0); NPSR1 (biochemical pActivity 5.4)
L-azetidine-2-carboxylic acid: BLM (biochemical pActivity 6.0); LMNA (biochemical pActivity 5.25)
TILARGININE: BLM (biochemical pActivity 6.45); NOS1 (biochemical pActivity 5.7)
TULOBUTEROL: BLM (biochemical pActivity 6.55); ADRB2 (agonist; biochemical pActivity 5.98; cellular pActivity 6.29; drug target); ADRB1 (biochemical pActivity 5.58)
PD229127: BLM (biochemical pActivity 6.8); THRB (biochemical pActivity 4.2)
PD015302: BLM (biochemical pActivity 7.05); NPSR1 (biochemical pActivity 5.4); LMNA (biochemical pActivity 8.0)
